Organism: Mus musculus (genes given as human orthologs)
Source: ChEA3, literature ChIP-seq library
Content: genes bound by the factor in one published ChIP-seq study

Putative targets (1794):
HSPA5, UBE2G2, FADS2, NMNAT3, RPS27, CXXC5, NOP56, ANKRD27, ATP7A, GRAP2, MTMR2, ITLN1, UHRF2, PSMB3, KBTBD7, MKNK2, OSTM1, RALY, SFPQ, ZFAND5, ADIPOR1, LFNG, SERBP1, AP2A2, CDC42SE1,
MRPL57, RPL7A, S1PR5, MCFD2, CLASP1, COX4I1, PPIA, LPGAT1, CAPN10, MOB1B, MRPL52, RCBTB2, ZSWIM3, MTG1, TNFRSF21, FUT8, SNORA68, ATG4D, PXMP2, MATN1, NAA80, KRTCAP2, ADD2, MRPS34, PARP1,
RAB35, IMMT, RPS10, STAT4, CSTF2, PSTPIP1, FBXO22, RLBP1, RBPMS2, MRPS14, RPUSD4, TMEM179B, TPST2, DNAJB1, MRPL1, RNF180, SLC25A45, RPE, CRACR2A, PET117, KIF21B, CHRAC1, ZFPM1, GARIN5A, TMC4,
INPP5D, RAB19, MIR26B, RPL3, CNN2, F11R, DENND6A, UBN1, RTKN, ACKR2, NFKBIL1, PBRM1, SNIP1, IMPDH2, MCU, SYPL2, DDIT3, MOGS, FNDC5, GGNBP2, MAP2K2, RASAL1, PMS2, SNORA16A, NFIX,
DDX3X, GPX4, CCDC59, ELK3, DDX6, UBE2G1, EP300, INO80C, POLDIP2, TAGLN2, LSS, NUMA1, ATP6V0E1, SLC35B4, LUZP1, BIRC5, JAGN1, TM9SF2, ANTKMT, ATP5F1B, RELT, POMT1, FAM43A, VCL, ZBED4,
ETNK1, EEF2, HDAC3, RPS9, ANK1, BRCA1, UPP1, GNA11, NEURL3, MSL1, PTPN9, HAAO, CCDC51, GFPT1, GEMIN6, PFN1, PGAP3, ENOPH1, GLO1, BANP, RAB11FIP3, ZCWPW1, PPP1R9B, RPL11, TMED9,
MAP3K5, RAB3GAP1, MAFB, NCOA4, KLC1, GORASP2, SHROOM3, NAXD, RDM1, SNAPIN, RRP1, SNORD55, ETFRF1, IFT20, SOX4, PTDSS1, MYBBP1A, USP39, LSM2, PTPRE, HERPUD1, MYH3, SELENOK, CAP2, RNF135,
TLE2, WASF2, SRSF10, RPL35A, SLC26A11, RHBDD3, IL18RAP, ZNF638, SLC25A44, PTCRA, PDE10A, RNASE4, MGST2, SNUPN, LMNB2, POLR2B, VPREB1, SEC62, H4C4, MSH6, TOX4, NUDT9, ADGRG3, NUDT1, RHOT1,
SLC18A2, LIMS1, CUTC, SLCO4A1, EIF4E2, KBTBD4, TNRC6C, SYPL1, SUMF2, EDEM3, CCNL2, EIF1, EAF1, TTC39A, DOCK8, H2AC13, TMCO4, FANCF, NSMCE1, CELA1, PADI1, ARPC5, OPA3, PIK3R3, CRYBA4,
H1-4, RNF19B, CPA6, EXOSC6, PPP2R1A, SCUBE1, MIR762, ARID5A, KCNC1, SNORA24, XPO5, DDX52, TPP1, SLF2, TM2D2, CFLAR, EBAG9, TNNT1, NODAL, RANBP2, CAPN13, RUNX3, ESAM, TTC27, TACC3,
NHLRC4, COMMD9, USPL1, SPNS1, CLEC5A, SHANK3, PLSCR3, CLN5, CDC20, ZMYM6, NEK2, RAN, RPL13, PRNP, FAM133B, CARD10, DARS1, CCNT2, DNAJB9, PRRC2A, TIPIN, SKP1, TIMM8B, GTF2H4, BCCIP,
APC, PIP5K1A, EGFL7, H4C6, SCAF1, IL17RA, IVNS1ABP, NXF1, ARFGAP1, HSF1, HINT1, NOMO1, ZC3H6, RABL3, IMP3, ODAD1, ENC1, SLAIN2, FBXO30, COPS7B, YOD1, LONP1, NCBP1, LPO, RPL26,
ORAI3, MAP3K14, HOMER3, DHRS3, DDIT4, SH2B1, ARRDC3, LPIN2, WDR75, HNRNPH1, SNHG10, TMEM107, RPL8, MICALL2, SIN3B, MLLT10, SEC22C, NCOA3, MSH2, MSTO1, MIR191, STIP1, ATP5MC3, C2CD3, DXO,
ASB6, FUS, GNPAT, RPL10, AIRN, ZBTB41, PURA, PITPNB, KDM5B, MMD, CEP68, RPS20, TNFRSF11B, PPAN, UBE2S, NDUFB10, SNORD43, PDIA6, EGR1, CREBZF, RGS1, IKZF1, SNORD88A, POGLUT2, COPZ1,
LPXN, NDUFB9, TOB1, EPHA1, PDSS2, SOS2, KIF17, CREG2, H3C1, POMP, H1-2, TRRAP, TTC23, RAB40B, NME6, MRPS35, ACTG1, ARMC9, KLF6, ATXN2, MPHOSPH8, ETFB, KDM5A, SRP9, GMPPA,
DCAF8, SECISBP2, RNF103, LAPTM4A, EXO5, CITED2, HJURP, LARP4, PLSCR2, THADA, ANKRD9, MAP4K4, CHD1, CTNNB1, HTR2A, TUBA4A, P2RY14, PRR3, PDCD7, GSK3B, MRPL2, LBH, RAPGEF6, H2AC20, URB2,
COPA, EEF1A1, MRPS27, AP5M1, HNRNPA2B1, SCAI, RPS23, PRELID1, FAF1, EPN1, IRF2BP2, TYMP, HRH2, ARHGEF1, PRKCE, TRAPPC6A, SDHAF1, SCAMP5, CNR2, SSBP1, PKD1, CDC37L1, PLIN4, ZYX, PYGO2,
COQ9, ALG1, BTG2, CREB3, IER5, CFAP45, VDAC2, SNORD104, SLC32A1, SAP130, ARL4A, WBP2, PHKB, ATP6V0A2, WDR24, RNASEH1, TMEM70, OCEL1, DIXDC1, EMP3, AFG2A, PAPSS1, RBBP5, ATF1, SLX4,
BIN3, LSM4, SLC39A9, MPZ, RFT1, ACOT7, PRP4K, MIOS, ABL2, SF3A2, PDRG1, FANCM, CD38, CORO7, TBC1D9B, CUTA, SLTM, TREML2, NUBP1, SUGP1, MICU3, YY1, MIDN, MDC1, DPM1,
RNF166, BAHCC1, CNIH4, DCK, FLNC, VEGFB, NGLY1, HSPBP1, SNORA78, PFDN2, TUBGCP4, KIT, DUSP6, YWHAH, H1-5, TESMIN, GPR26, ABHD15, EEF1B2, SNORA17A, RSRC1, COLQ, NOTCH2, KLHL21, PF4,
ARL8A, RPS5, SLC52A1, TUT1, PDCD11, TMEM129, TSC22D2, ZFC3H1, UBE2F, CCDC9, HACD2, BTNL9, CFL1, PCBP2, CMTM7, HIBCH, USP24, CHST12, GAS5, YIPF3, TRMT2A, MPG, ASXL2, GALNS, BICDL1,
EXOSC7, NUDCD2, CHPF, RAB18, CBFA2T3, LPCAT2, DNAAF19, PRR13, PTPN7, LTA, SAXO6, EML4, GNA13, PSME3, HEXIM2, PHYKPL, KNTC1, ACTB, PDIA3, BPGM, BTBD1, CIRBP, ODF4, AGFG1, ADPGK,
DOK2, SGF29, RHBDL1, TNIK, WIZ, CREB1, TAF12, MRPS7, MRPS24, TXNRD1, COP1, RIOK2, BAIAP2, ARL15, PARP16, SDF4, MORC3, GTPBP2, DMAC2L, KDELR2, SLA2, CCDC57, LIPT1, HMOX2, CALM1,
ACTR8, TNRC6B, H3-3B, CAPRIN1, MGAT2, H4C3, ATP11B, H3C7, CSRP1, RPS6KL1, PFN3, NINJ1, MRPL30, TBC1D10A, SSC4D, SLC37A4, TFRC, ASIC4, SCARNA2, TKT, MGAT4B, CLPP, TRIM41, CD164, CHAF1A,
TATDN2, STIMATE, SMARCC2, MEF2D, KCNJ14, RPL28, DYNLL1, ORAI2, CLIC1, NDUFA11, MDH2, SDCCAG8, LPIN1, TSPAN32, LIN9, CCR10, HAUS5, MPO, SF3A3, CEACAM19, ANO7, TMEM175, PRDX1, ICAM2, YJU2B,
ADGRE4P, MTFMT, BCLAF1, TMEM14A, ZFP36, PKMYT1, MLLT11, UBE2T, MYO1F, MRPL4, CDK4, MYD88, NOP58, WNK4, MFSD11, DUSP4, RCOR2, LIMD2, INTS7, PLSCR1, MOB1A, FERMT3, SUCNR1, PTGDS, USP40,
DAZAP1, KISS1R, UBE2M, EDC4, SLC9A1, RSBN1L, LUC7L, RHAG, SERGEF, EIF2D, ESYT2, CDT1, PALM, UCP2, RPL36, SOCS4, SNHG3, H1-0, SLC20A2, NDUFB2, DCLRE1B, IFNAR1, PTGES3, DDAH2, METTL21A,
FOS, S100A1, MED20, DDX41, PADI3, LDHA, RNU7-1, COASY, TMA7, TLNRD1, SLC61A1, TAB1, GIGYF2, RAB26, ATPSCKMT, RXRB, FKBP1A, ENY2, PNN, LST1, MEMO1, SLC7A6, PIGG, NSL1, SLC35G3,
USP5, OSBPL8, NFE2, DUSP5, CTSB, PGP, MRPL44, ELK4, FARSA, PAX6, RRAGC, BLOC1S4, ATIC, MIR339, NDUFA7, PALLD, MAPK1IP1L, PKDREJ, SLC25A1, ING1, ERBB3, COX17, SMO, NDUFC1, GTF2F1,
RFK, MARS2, CDH5, HSPA8, RGL2, DCAKD, RPS17, STX4, NISCH, GANC, KIRREL2, SERF1A, YIPF4, BRCA2, SLC36A3, PAIP2, ANKHD1, SMG6, ATP6V1G2, FAM120B, PPM1B, PRPF4, SWAP70, CABP1, FAU,
CHCHD1, RC3H1, USP10, ATF4, PANK2, GTF2A2, KLHDC1, PDLIM2, HNRNPL, PTPA, AACS, CDKN2D, FKBP8, PAQR8, NUP188, SETD5, BRPF3, RBP2, UAP1L1, JAG2, GPBP1L1, DRC8, SESN1, HEXIM1, HNRNPH3,
HCST, DHX16, FBXO46, AXIN1, DPH7, GAS7, DDX11, MTF2, TRIM35, KMT2E, PATZ1, SMARCC1, ACAD10, PTEN, TUBB4B, CBX3, SMTNL2, B2M, CCRL2, AKAP3, SOD2, POLDIP3, BLOC1S1, SNHG1, SNORD45C,
RBM38, DMXL1, ZMAT5, ITGAL, CNBP, CUL7, NAA60, RRAGA, LIPT2, SNN, UBE2D3, DPP9, TGFB1, HMG20A, SERPINB12, STRADB, STK11, SLFN14, CALML4, ARHGEF2, APBB3, UCHL5, PSME4, GTF2H3, TNFRSF12A,
DNAJA2, CAPN15, TOR1B, RBM27, TPR, MED29, RIPOR1, CMTM6, FBXL14, TRIM8, PLD4, KLHL22, LYN, TMEM123, PPP1R12A, ALG14, NUP37, RNU12, USP8, PCSK7, RPL4, PACC1, EIF2A, PIKFYVE, BMPR2,
BSG, PDCD1, ZZZ3, POLR3K, RPS6, COPS9, ATP2A3, MIR142, SLC25A39, LYAR, CS, PITPNA, TBC1D22A, LENG8, RABEP2, GATA2, BOLA3, USP4, NEURL4, TSPO2, ZNF318, USF1, MAN2A1, USP33, DENND2C,
DR1, RPL37A, ARL5B, PTGIR, MCPH1, NUCKS1, RAVER1, SLC25A5, PCIF1, TRMT10C, ZFP36L2, ABHD11, ECI1, MRE11, TRIM27, TOX2, DUS3L, TMEM135, UBR7, CCT4, ELMO1, SNORD52, ZCCHC2, HNRNPA0, GADD45G,
UBXN2A, CKLF, RPLP0, POU2AF1, JUND, TPD52L1, SLC35E1, ZFAND3, BMP8A, NUCLEOLIN, FUT7, SNTA1, CPEB2, DNAAF1, ZNF148, ERRFI1, ARID3B, LAPTM5, SRSF3, RCN3, MBNL1, CSF1R, ETV3, NDFIP1, MAP2K3,
RPS14, STK25, GPSM3, MRPL12, MYLIP, MATR3, ZSCAN10, RPL14, UBC, STK4, SGIP1, RRN3, KLHL12, PDGFRB, IL33R, THAP1, SMARCD1, DDX39A, D2HGDH, TUBB4A, GCNT1, TMX1, MIR7-2, POLR3E, RAD9A,
SLC35F5, XRCC6, DDX5, DEPDC1B, SON, ITGB3, TTYH2, CD244, NCAPD2, NT5C2, PPP1R16B, SNHG7, PIGV, DYNLT4, LTB, UEVLD, BTG1, STRAP, FUBP1, ANKRA2, TAOK3, CAPZA1, MAP4K2, RCN2, ACVR1B,
MRPL38, TAL1, CAGE1, LRRC59, ANAPC13, CPT1A, ARPC2, COPB2, RAD1, LEPROT, HAL, SMCR8, PPP2CA, CCDC30, CEP83, CNST, RPS25, TREML1, RACK1, CCDC127, RDH13, EIF4A1, RNPS1, SET, TRMT10A,
VAV1, NOL10, SLC39A1, SGCB, NDUFS8, RPS3, RPLP2, BAX, HNRNPUL2, PTMA, KLC2, ZFP1, WDR90, B4GALT3, ERAP1, BIVM, C1D, CAMKK2, ARL1, ZBTB11, PPP1R7, UNC50, HSPA12B, STMN1, VIM,
CLEC4D, GPX1, KLHL42, EPB41L4A, SLC35B2, IRAG2, CNOT8, GDI1, PUS1, ARF6, EMILIN1, KEAP1, CEBPA, NOCT, RAD51D, TMEM80, ATG4C, NRBP2, CLINT1, SF3B5, SLC12A7, NOP10, DNAJC5, CNN3, DYNC1H1,
WDR19, TOMM6, PECR, ASB1, DTWD1, ARPC5L, FGFR1OP2, DUSP1, NDUFB3, HERC2, ZCCHC7, AGPAT5, KIF22, MAPK14, THAP6, SERF2, TMSB4X, IL1R1, UFSP1, UQCRQ, RNF8, MPC2, THOC5, NIPSNAP2, HM13,
SNORD32A, JTB, RAB33B, OAZ2, DDX55, UGT1A1, WDR43, SETD4, HSPA4, PTAR1, ARMC5, RGS2, KCTD20, FADD, NSUN2, MGAT1, UNC119, DUSP28, DENND4C, RPL31, GIT1, RPS21, XPOT, PPP1R14B, SARAF,
NEAT1, SPRED1, PBX1, UPF3A, CXCR3, FOSL2, PI16, CHCHD7, IRF2, SNORA65, GIPC1, KLHDC3, USP11, MS4A2, CEP70, H2AX, CILK1, MRM3, ATP6V0C, AUP1, CTSE, BAG6, HCFC2, TIPRL, SAPCD1,
CD81, UGCG, CHMP6, DNM2, TBC1D30, HSPE1, H2BP2, PTP4A2, EPHB2, SCAF8, HIF1A, SAMD14, RNF170, SNRNP35, G3BP1, BZW1, RPL27, PIH1D1, RBM25, POLR2E, ROCK2, RARS2, SPO11, DCT, ZNRF4,
NUP50, TNK1, ELAC2, RUMY1, ARPC1B, JAK1, PKDCC, ALDH16A1, USO1, CASP3, NFKBID, MEAF6, BYSL, ITPRID2, IPO7, COMTD1, ABHD2, TMEM60, FAM117A, BTAF1, ZC3H7A, NARS2, VAMP8, SNAPC5, HARS2,
TBC1D1, PSMD7, ATAD2B, SSU72, MRPL37, PDCL3, LYL1, XKR7, TUBA8, FBXO42, PSMA6, CRAMP1, SRSF5, MIR219A1, HAVCR2, GRPEL1, KLHL27, GP9, STK38, LRP8, ACOD1, ARRB1, CD63, NT5DC3, GLUL,
FABP12, PPM1G, ADGRG1, GLP1R, H4C2, SMC3, ING5, UBASH3A, KRCC1, ARID2, LENG9, UBTD2, ANAPC11, NHERF1, CLK2, PRMT7, PRDX2, CCT3, BEND4, ARHGDIA, SUGP2, PPID, RPL12, CREG1, FCMR,
UBA52, SFT2D3, F2RL3, JUNB, COX11, CERS2, TEKT2, MCM3AP, UBE2Q2, GPBAR1, MCOLN1, YRDC, EZH1, RETREG2, DDX54, BNC1, RAB5A, FXR2, TMEM223, CDKN1A, SERTAD1, CHEK2, PAK4, GORAB, KCNN1,
CDCP2, CAMK2G, NACA, PWWP2A, POLE3, H4C12, IGFBP4, CAB39, RPSA, PTGR2, CEBPE, TRIM28, TBC1D19, FANCE, TACO1, KLHL9, UQCR11, CCNC, PPP1R10, PCBP1, DARS2, RPL10A, DAPK3, LATS1, PTBP1,
SMC6, PSMD12, CCL7, CD28, AVEN, ATF2, MAF1, YTHDC1, MTA3, EIF5, MYADM, SYDE2, SMG1, DSCC1, FBXW2, RPL18, MTCH2, UBR4, DHTKD1, PISD, CCND3, DBNL, TOR1AIP2, FLOT1, RNU11,
ANAPC4, MRPS10, PSMD11, OPTC, BNIP1, HEMGN, ABI3, ERP27, CSNK2B, SUPT3H, HIF1AN, CD34, SNORA7A, CCM2, THUMPD3, NDUFA6, MON1B, UBA7, PCNX3, ADAM10, P2RX1, POR, NUFIP2, GEM, PPA2,
DDR2, APIP, ARID1B, ZFAT, H4C8, CCDC137, ABCC4, VAMP4, AIP, NTAQ1, S1PR4, OBSCN, LSM1, KPNA1, TCP1, DCAF17, TAS1R1, SFT2D1, PURB, BCO2, ODF2L, SLC30A9, PPP6R1, PHLDA1, TRAPPC9,
NOL12, INSIG1, HYI, RPS12, GADD45B, SLC30A6, ADAT1, LRRFIP2, UTP4, PABIR1, PML, TECR, CLTA, AGPAT1, TBP, NOP2, FBL, EFCC1, GNB1L, SLC19A2, SLC2A1, TTC7A, SCAMP3, MCRIP2, THOC1,
RELB, CD48, AKAP8L, PRR7, MAP1LC3B, MAP2K7, NEIL2, PDSS1, CSF2RB, SLC35E2A, ILF2, SRP19, SIK3, CCNG2, HDHD2, GTF2B, FRAT2, PIP5K1C, HEMK2, HMGB2, CLK4, ALDH9A1, FRMD8, PDPK1, H4C16,
ERGIC1, MT1A, PRPF19, HSP90AB1, DCP1B, ICA1, LIAS, PPIF, TYW1, HSPA1B, CPT2, VPS52, MIB1, RPS15, CDK10, TXNL4A, ATP13A1, ZFP3, ORMDL1, PARVB, MTDH, CRK, RPL27A, VWA1, TMSB10,
ALG11, XTBD1, APOE, PSEN1, SCLY, ATG16L1, FAM181B, SGO2, RNF4, UBL7, DOCK3, AP3B1, HCFC1R1, MEX3B, AHDC1, SMG5, PCNA, PMPCA, CDK17, TANK, NUTF2, MARCKSL1, SLC16A1, ELP2, STK16,
TAF5, ABCC1, CATSPERD, MYCN, ATPAF1, MNT, RPP25, EXOC7, CHKA, ZC3H15, DNAJB8, ITGB2, TOPBP1, DNTT, H3C6, LRRC41, RPL6, PIK3C2B, EIF3B, NAV1, SAFB, ADAMTS4, ROMO1, HMGA1, LRRC24,
ARL8B, FNIP1, USP54, ADD1, TBCC, CLEC11A, SELENOW, TMEM9, SNRPG, SEC23IP, RPL17, SLC30A1, RDH14, LRRC8B, DHCR24, NUP93, B9D2, MTIF2, JAK3, VMP1, MRPS31, TIPE1, TMEM185B, CYTH4, SLC35D3,
CLEC1A, MAP3K6, GIN1, ORMDL3, ACOT4, ORC6, STARD7, TMC8, DTX2, SIKE1, ABHD16A, THAP7, COX5A, CERS6, MPC1, SCAMP2, PNRC2, AGAP2, TMEM184A, CNOT9, UBE2N, DDX59, POGLUT3, ZSCAN2, FURIN,
H4C14, TBC1D13, ST7L, ODC1, MYO1C, DENND4B, PLPBP, ITGB1, CCR7, IFNGR2, DEF6, SRSF1, APOL6, MRPL23, TMCO1, EIF4ENIF1, STAT3, SEPHS2, CBX1, LTC4S, TAF1D, ANKRD13A, AFG3L1P, NFKBIE, DYRK3,
ACHE, VASP, UTP23, COX20, NCEH1, GBX2, INTS6L, TUBA1C, PTAFR, H4C9, CDK6, MCL1, MAFK, EIF5B, TTC32, CCT7, PTPN1, PRKRIP1, STK40, SENP3, PEX16, PSMC6, DNAJA3, GIMAP6, EIF4A2,
SREBF2, ACAP3, BOLA1, LYRM2, RASSF4, PITRM1, ANKRD17, H1-1, CHMP5, SDCBP, EPOR, RCC1, PPP1R15B, TGFBR1, TDP2, NFU1, CD84, RABIF, MED21, TCAM1P, DHRS11, LIX1, GCHFR, ZDHHC4, CCDC112,
AARS2, ABI2, TEX9, HSPB9, CEP95, EHD2, TAX1BP1, ACLY, MRPS15, SUMO3, TTC19, B3GNT7, PFKM, COG8, NDUFB6, SH3BGRL3, PRKDC, PNPLA7, ARL6IP6, MRPL53, GP1BA, H1-3, CGGBP1, SLC11A1, SLC41A3,
ZBTB3, WDR5, PAQR7, DUSP2, SRSF6, IER2, UBB, ZRSR2P1, MTA2, MCEE, RTF1, UBXN11, EPRS1, AGBL5, SPNS2, CAPZA2, TPP2, MIR511, PREPL, CDHR4, NOS3, GLRX3, NDUFS7, PELI1, COPG1,
IL10RA, VARS1, MIR423, PIM1, PLEKHA4, MIR21, ETV6, XPO1, TAF13, FEM1A, FMNL1, F2RL2, NME7, EIF2B3, ELF1, H2AC12, PCBD2, EIF3J, RPS26, FAM53C, TNFSF9, GTF2H5, STX6, NAA20, MRPL58,
PUF60, FNDC8, MCM6, SPI1, EXOSC3, NADK, TPM4, PAF1, RPL41, SCAMP4, CLP1, GIMAP1, CFAP70, MAPDA, TMEM177, TFEB, ZBTB9, RPS18, JUN, ZBTB44, CWF19L1, RHOB, MCTS2, MRPS23, HHEX,
MYL6B, DCAF13, ARVCF, PAN3, MALAT1, ANKRD37, CIC, RNFT1, TREM1, IER3, PPP3CA, ARRB2, CERT1, RPS7, PTGS1, SRL, LPAR5, XRRA1, MRPL28, ZBTB14, OLFML2B, ITGA5, RPS19, BBS10, LHX2,
SLC20A1, BIRC6, VDAC1, TTC1, CDK12, ASTL, CCDC78, MOB4, ANKRD16, AKAP9, FTH1, CLEC4G, WIPI2, PIGM, XRN2, BFAR, FBXL22, RPL19, NR1H4, ANKRD13C, CYP20A1, PSMD2, HES6, TMEM203, ATP13A2,
RNF34, REC8, GFOD1, ATP5F1A, TAX1BP3, GTF2IRD2, OTUD4, PIDD1, LDLR, ZDHHC24, CALR, PATL2, RAB38, FBXL8, ACBD6, CXCR4, SAR1A, UNC45B, MTF1, OASL, SLC25A4, CKS2, U2AF1, ISCU, DOHH,
PHETA2, CERS4, GARS1, NDE1, SRRM2, ATP6V1C1, MIR23A, CRYBB1, SLC9D1, MAP3K2, PSMD13, NUDT16L1, FHL3, SSH1, ITPR1, MGAT5, NAB2, MTG2, EWSR1

Experiment (factor, PMID, method, cell type, species): TAL1 20887958 CHIPSEQ HPC7 MOUSE
